RIOK2 (RIO kinase 2)
Homo sapiens, KEA3, mentha library

Content: binding partners from mentha

Interacting proteins (25):
ACACA, APP, BEND3, CPAP, CSNK2A1, EIF3A, EIF3B, EIF3L, EWSR1, G3BP1, GFUS, HECTD1, HNRNPU, HP1BP3, MRPS27, PARP1, RELA, RPRD1A, SMAD3, TSR1, TXNL4B, VPS16, VPS26A, VPS35, XPO1
